Ms4a4b
Mus musculus, miEAA, miRTarBase mature

microRNAs (4):
mmu-miR-466i-3p, mmu-miR-466f-3p, mmu-miR-362-3p, mmu-miR-329-3p
